Valganciclovir
Homo sapiens, DSigDB

Evidence: text mining of abstracts

Genes named with it (4):
- CSF3 (colony stimulating factor 3): PMID 22942563, 22750017, 20565377, 24471721, 23461404
- TAF8 (TATA-box binding protein associated factor 8): PMID 20145523, 24287937, 24145525, 22312337, 21030903, 21030903
- RHO (rhodopsin): PMID 20224473, 21833831, 22044356, 19996825, 20463796, 22137552
- CD4 (CD4 molecule): PMID 21219584, 21502083, 19951371, 21833831, 20688959, 20587138
